# ligand-gated monoatomic ion channel activity

Organism: Dictyostelium discoideum
Source: Gene Ontology annotations
Aspect: molecular function
Evidence codes: IDA direct assay

Enables the transmembrane transfer of an ion by a channel that opens when a specific ligand has been bound by the channel complex or one of its constituent parts.

Genes annotated directly (1):
- p2xA (P2X receptor): enables, IDA PMID:17625565; IDA PMID:19833731

Further genes annotated to more specific terms (13):
- DDB_G0272220 (hypothetical protein)
- orfR1062 (hypothetical protein)
- DDB_G0291275 (hypothetical protein)
- DDB_G0269864 (hypothetical protein)
- p2xD (hypothetical protein)
- DDB_G0290313 (hypothetical protein)
- iplA (Ca2+ channel)
- DDB_G0292478 (hypothetical protein)
- p2xC (hypothetical protein)
- p2xE (hypothetical protein)
- p2xB (hypothetical protein)
- kcnma1 (calcium-activated BK potassium channel, alpha subunit)
- DDB_G0282971 (hypothetical protein)

Identifier: GO:0015276
Parent terms: is a monoatomic ion channel activity; is a ligand-gated channel activity
Child terms with annotated genes: intracellularly ligand-gated monoatomic ion channel activity (7); ligand-gated monoatomic cation channel activity (13); ligand-gated monoatomic anion channel activity (1)
